microRNA set: TP53 Regulates Transcription of DNA Repair Genes
Species: Homo sapiens
Database: miEAA, miRPathDB Reactome mature

microRNAs (6):
- hsa-miR-429
- hsa-miR-15a-5p
- hsa-miR-324-5p
- hsa-miR-484
- hsa-miR-193b-3p
- hsa-miR-16-5p
